# HP_ABNORMAL_SACCADIC_EYE_MOVEMENTS

Organism: Homo sapiens
Source: MSigDB 2026.2.Hs, Human Phenotype Ontology

Abnormal saccadic eye movements. An abnormality of eye movement characterized by impairment of fast (saccadic) eye movements. [https://orcid.org/0000-0002-0736-9199]

Members (106):
KIF1B, MFN2, PEX2, PNKP, NDUFA13, TNFSF11, EEF2, SLC35A2, SLC1A3, PLD3, TSPOAP1, PPFIA3, DAGLA, ATXN7, ATP1A3, PDYN, TNR, PEX10, CACNA1A, AGTPBP1, ATXN3, ATXN2, CLCN7, GBA2, OSTM1,
VAMP1, EEFSEC, PIK3R5, MYORG, GRM1, ALS2, ATXN8OS, RHOBTB2, ANO10, TCIRG1, VPS41, SOX3, LIN28B, SCYL1, PTRHD1, SLC2A1, SCP2, DHX16, PRDX3, COQ5, ATP13A2, AFG3L2, LRRC7, TMEM240, PHOX2B,
TMEM216, NPHP1, MECR, TGM6, NKX6-2, MT-TL2, SNX10, SNCA, MME, TUBA4A, INPP5E, SLC44A1, GJC2, HACE1, SPTBN2, FXN, SHMT2, PRNP, MYCN, PLA2G6, ATXN1, SCN2A, VPS13A, ELOVL5, ATP2B3,
TPP1, MAU2, KCNN2, SYNE1, ITPR1, ALK, GDAP2, ATP1A2, APTX, ATXN8, CACNA1G, UBAP1, MRE11, SYT2, GBA1, DNAJC6, LMO1, DARS2, TUBB4A, MAPT, FBXO7, THAP11, XRCC1, SLC6A3, VPS13D,
CTSA, KIF1A, FRMD5, NOP56, TUBB3, CHP1

Exact source: HP:0000570
